Organism: Xenopus tropicalis
Source: Gene Ontology annotations
Aspect: cellular component
Evidence codes: IBA biological aspect of ancestor

Genes annotated directly (2):
- dclre1c (DNA cross-link repair 1C): part of, IBA
- paxx: part of, IBA

Further genes annotated to more specific terms (3):
nhej1, xrcc4, lig4

GO term: nonhomologous end joining complex
A protein complex that plays a role in DNA double-strand break repair via nonhomologous end joining. Such complexes typically contain a specialized DNA ligase (e.g. Lig4 in eukaryotes) and one or more proteins that bind to DNA ends.
Identifier: GO:0070419
Synonyms: NHEJ complex; non-homologous end joining complex
Parent terms: is a intracellular protein-containing complex; is a DNA repair complex
Child terms with annotated genes: DNA-dependent protein kinase-DNA ligase 4 complex (2); DNA ligase IV complex (3)
